Organism: Homo sapiens
Source: Harmonizome dataset Guide to Pharmacology Chemical Ligands of Receptors
Set type: ligand (chemical)
Association: receptor-ligand (chemical) associations by expert curation
Measurement: association by literature curation

Genes (7):
ADORA1, ADORA2A, ADORA2B, ADORA3, PI4K2A, PI4K2B, TRPM4

Gene set: adenosine
A ribonucleoside composed of a molecule of adenine attached to a ribofuranose moiety via a beta-N(9)-glycosidic bond. (Chemical Entities of Biological Interest Ontology, CHEBI_16335)
Link: http://www.guidetopharmacology.org/GRAC/LigandDisplayForward?ligandId=2844
